# Myopia

Organism: Homo sapiens
Source: miEAA, MNDR precursor

microRNAs (549):
hsa-mir-432, hsa-mir-27b, hsa-mir-376c, hsa-mir-103b-1, hsa-mir-337, hsa-mir-3940, hsa-mir-1233-2, hsa-mir-922, hsa-mir-302c, hsa-mir-526a-1, hsa-mir-375, hsa-mir-512-1, hsa-mir-488, hsa-mir-182, hsa-mir-29a, hsa-mir-103a-2, hsa-mir-517a, hsa-mir-518a-2, hsa-mir-140, hsa-mir-487b, hsa-let-7a-2, hsa-mir-3186, hsa-mir-320c-1, hsa-mir-329-1, hsa-mir-302b,
hsa-mir-2861, hsa-mir-548a-2, hsa-mir-519e, hsa-mir-143, hsa-mir-196a-2, hsa-mir-489, hsa-mir-125a, hsa-mir-107, hsa-mir-451b, hsa-mir-524, hsa-mir-1286, hsa-mir-1287, hsa-mir-548a-1, hsa-mir-9-3, hsa-mir-519c, hsa-mir-30e, hsa-mir-506, hsa-mir-1296, hsa-mir-510, hsa-mir-874, hsa-mir-610, hsa-mir-3196, hsa-mir-1301, hsa-let-7g, hsa-mir-1245b,
hsa-mir-338, hsa-mir-98, hsa-mir-429, hsa-mir-148b, hsa-mir-1-1, hsa-mir-449b, hsa-mir-191, hsa-mir-100, hsa-mir-19a, hsa-mir-16-1, hsa-mir-1302-4, hsa-mir-150, hsa-mir-33a, hsa-mir-452, hsa-mir-199b, hsa-mir-608, hsa-mir-569, hsa-mir-378g, hsa-mir-181c, hsa-mir-627, hsa-mir-944, hsa-mir-2355, hsa-mir-7-1, hsa-mir-593, hsa-mir-212,
hsa-mir-575, hsa-mir-384, hsa-mir-181a-2, hsa-mir-193b, hsa-mir-612, hsa-mir-105-1, hsa-mir-383, hsa-mir-1233-1, hsa-mir-211, hsa-mir-411, hsa-mir-548c, hsa-mir-1-2, hsa-mir-34c, hsa-mir-942, hsa-mir-518a-1, hsa-mir-564, hsa-mir-103b-2, hsa-mir-1207, hsa-mir-22, hsa-mir-124-1, hsa-mir-513a-1, hsa-mir-1305, hsa-mir-760, hsa-mir-646, hsa-mir-372,
hsa-mir-149, hsa-mir-520g, hsa-mir-195, hsa-mir-523, hsa-mir-567, hsa-mir-378i, hsa-mir-128-1, hsa-mir-425, hsa-mir-101-1, hsa-mir-484, hsa-mir-223, hsa-mir-544a, hsa-mir-208b, hsa-mir-572, hsa-mir-216a, hsa-let-7d, hsa-mir-1302-6, hsa-mir-1302-2, hsa-mir-1183, hsa-mir-152, hsa-mir-96, hsa-mir-521-2, hsa-mir-583, hsa-mir-1972-1, hsa-let-7f-1,
hsa-mir-218-2, hsa-mir-376b, hsa-mir-518f, hsa-mir-378d-2, hsa-mir-657, hsa-mir-521-1, hsa-mir-362, hsa-mir-509-1, hsa-mir-32, hsa-mir-595, hsa-mir-93, hsa-mir-1202, hsa-mir-542, hsa-mir-23b, hsa-mir-1469, hsa-mir-431, hsa-mir-1180, hsa-mir-370, hsa-mir-592, hsa-mir-1229, hsa-mir-155, hsa-mir-433, hsa-mir-328, hsa-mir-561, hsa-mir-519a-2,
hsa-mir-941-3, hsa-mir-7-2, hsa-mir-136, hsa-mir-203a, hsa-mir-134, hsa-mir-188, hsa-mir-330, hsa-mir-199a-2, hsa-mir-1224, hsa-mir-29b-1, hsa-mir-190a, hsa-mir-511, hsa-mir-298, hsa-mir-19b-2, hsa-mir-1228, hsa-mir-9-2, hsa-mir-346, hsa-mir-614, hsa-mir-181d, hsa-mir-516a-2, hsa-mir-378a, hsa-mir-455, hsa-mir-1290, hsa-mir-323b, hsa-mir-18b,
hsa-mir-146a, hsa-mir-652, hsa-mir-185, hsa-mir-491, hsa-mir-133a-2, hsa-mir-557, hsa-mir-708, hsa-mir-513a-2, hsa-mir-589, hsa-mir-216b, hsa-mir-199a-1, hsa-mir-153-1, hsa-mir-450a-2, hsa-mir-550a-1, hsa-mir-92b, hsa-mir-381, hsa-mir-600, hsa-mir-487a, hsa-mir-320d-2, hsa-mir-654, hsa-mir-450b, hsa-mir-519b, hsa-mir-15b, hsa-mir-202, hsa-mir-512-2,
hsa-mir-24-2, hsa-mir-29c, hsa-mir-513b, hsa-mir-103a-1, hsa-mir-551a, hsa-mir-187, hsa-mir-504, hsa-mir-545, hsa-mir-181b-1, hsa-mir-7-3, hsa-mir-378c, hsa-mir-518c, hsa-mir-20a, hsa-mir-26b, hsa-mir-1302-1, hsa-mir-616, hsa-mir-25, hsa-mir-1471, hsa-mir-138-1, hsa-mir-148a, hsa-mir-525, hsa-mir-135a-1, hsa-mir-1302-8, hsa-mir-502, hsa-mir-1285-1,
hsa-mir-217, hsa-mir-331, hsa-let-7b, hsa-mir-122, hsa-mir-30c-2, hsa-mir-532, hsa-mir-520d, hsa-mir-33b, hsa-mir-99a, hsa-mir-584, hsa-mir-1285-2, hsa-mir-325, hsa-mir-369, hsa-mir-518e, hsa-mir-1293, hsa-mir-1323, hsa-mir-520f, hsa-mir-636, hsa-mir-34b, hsa-mir-31, hsa-mir-591, hsa-mir-514a-3, hsa-mir-125b-1, hsa-mir-26a-2, hsa-mir-492,
hsa-mir-410, hsa-mir-192, hsa-mir-378h, hsa-mir-516b-2, hsa-mir-602, hsa-mir-642a, hsa-mir-1256, hsa-mir-224, hsa-mir-124-3, hsa-mir-101-2, hsa-mir-938, hsa-mir-515-2, hsa-mir-145, hsa-mir-130a, hsa-mir-302d, hsa-mir-215, hsa-mir-130b, hsa-mir-10a, hsa-mir-550a-2, hsa-mir-548d-1, hsa-mir-27a, hsa-mir-106a, hsa-mir-520e, hsa-mir-378e, hsa-mir-301b,
hsa-mir-17, hsa-mir-596, hsa-mir-885, hsa-mir-10b, hsa-mir-151a, hsa-mir-499b, hsa-mir-941-1, hsa-mir-106b, hsa-mir-1322, hsa-mir-301a, hsa-mir-329-2, hsa-mir-129-2, hsa-mir-1246, hsa-mir-200b, hsa-mir-501, hsa-mir-571, hsa-mir-577, hsa-mir-933, hsa-mir-605, hsa-mir-935, hsa-mir-374a, hsa-mir-642b, hsa-mir-1247, hsa-mir-520a, hsa-mir-624,
hsa-mir-197, hsa-mir-603, hsa-mir-628, hsa-mir-363, hsa-mir-135a-2, hsa-mir-520h, hsa-mir-1184-1, hsa-mir-640, hsa-mir-647, hsa-mir-630, hsa-mir-3148, hsa-mir-516a-1, hsa-mir-718, hsa-mir-552, hsa-mir-378b, hsa-mir-194-1, hsa-mir-518b, hsa-mir-1303, hsa-mir-671, hsa-mir-633, hsa-mir-26a-1, hsa-mir-494, hsa-mir-1827, hsa-mir-619, hsa-mir-421,
hsa-mir-193a, hsa-mir-767, hsa-mir-490, hsa-mir-92a-2, hsa-mir-450a-1, hsa-mir-658, hsa-mir-367, hsa-mir-196b, hsa-mir-142, hsa-mir-582, hsa-mir-323a, hsa-mir-208a, hsa-mir-544b, hsa-mir-1258, hsa-mir-508, hsa-mir-30c-1, hsa-mir-635, hsa-mir-574, hsa-mir-147a, hsa-mir-519a-1, hsa-mir-941-4, hsa-mir-135b, hsa-mir-20b, hsa-mir-526b, hsa-mir-105-2,
hsa-let-7a-3, hsa-mir-153-2, hsa-mir-34a, hsa-mir-24-1, hsa-mir-320e, hsa-mir-615, hsa-mir-548a-3, hsa-mir-138-2, hsa-mir-663b, hsa-mir-664a, hsa-mir-198, hsa-mir-659, hsa-mir-629, hsa-mir-449c, hsa-let-7e, hsa-mir-550a-3, hsa-mir-365a, hsa-mir-503, hsa-mir-548b, hsa-mir-4257, hsa-mir-340, hsa-mir-218-1, hsa-mir-711, hsa-mir-374b, hsa-mir-194-2,
hsa-mir-23a, hsa-mir-622, hsa-mir-1249, hsa-mir-129-1, hsa-mir-611, hsa-mir-1275, hsa-mir-181b-2, hsa-mir-1273c, hsa-mir-30b, hsa-mir-515-1, hsa-mir-18a, hsa-mir-668, hsa-mir-509-2, hsa-mir-345, hsa-mir-632, hsa-mir-1179, hsa-mir-1297, hsa-mir-125b-2, hsa-mir-205, hsa-mir-92a-1, hsa-mir-766, hsa-mir-342, hsa-mir-300, hsa-mir-371a, hsa-mir-499a,
hsa-mir-661, hsa-mir-200c, hsa-mir-873, hsa-mir-376a-2, hsa-mir-210, hsa-mir-361, hsa-mir-99b, hsa-mir-599, hsa-mir-3179-1, hsa-mir-376a-1, hsa-mir-1302-3, hsa-mir-495, hsa-mir-16-2, hsa-mir-498, hsa-mir-139, hsa-mir-378f, hsa-mir-1915, hsa-mir-539, hsa-mir-151b, hsa-mir-133b, hsa-mir-451a, hsa-mir-30d, hsa-mir-2110, hsa-mir-3130-2, hsa-mir-181a-1,
hsa-mir-500b, hsa-mir-1231, hsa-mir-30a, hsa-mir-320a, hsa-mir-127, hsa-mir-299, hsa-mir-378d-1, hsa-mir-379, hsa-mir-183, hsa-mir-9-1, hsa-mir-373, hsa-mir-296, hsa-mir-617, hsa-mir-758, hsa-mir-320b-2, hsa-mir-449a, hsa-mir-214, hsa-mir-423, hsa-mir-320c-2, hsa-mir-1227, hsa-mir-638, hsa-mir-141, hsa-mir-497, hsa-mir-3130-1, hsa-mir-514a-2,
hsa-mir-146b, hsa-mir-3179-3, hsa-mir-650, hsa-mir-509-3, hsa-mir-221, hsa-mir-186, hsa-mir-520b, hsa-mir-625, hsa-mir-19b-1, hsa-mir-486-1, hsa-mir-526a-2, hsa-mir-448, hsa-mir-154, hsa-mir-1299, hsa-mir-147b, hsa-mir-483, hsa-mir-1260a, hsa-mir-302e, hsa-mir-590, hsa-mir-1181, hsa-mir-222, hsa-mir-28, hsa-mir-769, hsa-mir-598, hsa-mir-500a,
hsa-mir-302a, hsa-let-7a-1, hsa-mir-516b-1, hsa-mir-527, hsa-mir-133a-1, hsa-mir-1245a, hsa-mir-190b, hsa-mir-601, hsa-mir-339, hsa-mir-200a, hsa-mir-95, hsa-mir-454, hsa-mir-382, hsa-mir-326, hsa-mir-1266, hsa-mir-513c, hsa-mir-3179-2, hsa-mir-324, hsa-mir-522, hsa-mir-1302-5, hsa-mir-1909, hsa-mir-302f, hsa-mir-204, hsa-mir-128-2, hsa-mir-662,
hsa-mir-493, hsa-mir-424, hsa-mir-335, hsa-mir-505, hsa-mir-663a, hsa-mir-1236, hsa-mir-15a, hsa-mir-675, hsa-mir-637, hsa-mir-550b-2, hsa-mir-132, hsa-mir-1302-7, hsa-mir-765, hsa-mir-21, hsa-mir-621, hsa-mir-1271, hsa-let-7f-2, hsa-mir-409, hsa-mir-144, hsa-mir-196a-1, hsa-mir-519d, hsa-mir-377, hsa-mir-744, hsa-mir-4306, hsa-mir-641,
hsa-mir-29b-2, hsa-mir-126, hsa-mir-517c, hsa-mir-655, hsa-mir-422a, hsa-mir-3151, hsa-mir-124-2, hsa-mir-1234, hsa-let-7i, hsa-mir-520c, hsa-mir-320d-1, hsa-mir-660, hsa-mir-320b-1, hsa-mir-365b, hsa-mir-3163, hsa-mir-507, hsa-let-7c, hsa-mir-297, hsa-mir-514a-1, hsa-mir-570, hsa-mir-548d-2, hsa-mir-550b-1, hsa-mir-648, hsa-mir-485
